Curated Gene Ontology annotations of one organism
Evidence codes: ISS sequence or structural similarity

clathrin-dependent endocytosis of virus by host cell (biological process, GO:0075512)
- env (Envelope glycoprotein gp160): involved in, ISS

fusion of virus membrane with host plasma membrane (biological process, GO:0019064)
- env: involved in, ISS

viral protein processing (biological process, GO:0019082)
- env: involved in, ISS

virion attachment to host cell (biological process, GO:0019062)
- env: involved in, ISS

extracellular region (cellular component, GO:0005576)
- Q75005 (Protein Tat): located in, ISS

host cell cytoplasm (cellular component, GO:0030430)
- Q75005: located in, ISS

host cell plasma membrane (cellular component, GO:0020002)
- gag (Gag polyprotein): located in, ISS
- env: located in, ISS

virion membrane (cellular component, GO:0055036)
- gag: located in, ISS

Organism: HIV-1 M:C_ETH2220
